Compounds and their targets, Probes & Drugs
Organism: Homo sapiens
Each line gives the genes, then the name.

KIF11 (biochemical pActivity 4.77) -> PD183431
KIF11 (biochemical pActivity 4.85) -> PD179648
KIF11 (biochemical pActivity 4.89) -> PD183430
KIF11 (biochemical pActivity 4.96) -> PD180561
KIF11 (biochemical pActivity 4.96) -> PD183183
KIF11 (biochemical pActivity 4.96) -> Methyl 9H-carbazole-2-carboxylate
KIF11 (biochemical pActivity 4.96) -> PD187139
KIF11 (biochemical pActivity 5.0) -> MONASTROL
KIF11 (biochemical pActivity 5.06) -> PD181476
KIF11 (biochemical pActivity 5.12) -> PD182913
KIF11 (biochemical pActivity 5.12) -> PD187134
KIF11 (biochemical pActivity 5.14) -> PD187131
KIF11 (biochemical pActivity 5.21) -> ADOCIASULFATE-2
KIF11 (biochemical pActivity 5.25) -> PD183439
KIF11 (biochemical pActivity 5.27) -> PD181919
KIF11 (biochemical pActivity 5.34) -> PD179288
KIF11 (biochemical pActivity 5.37; cellular pActivity 5.75) -> WAY-234719
KIF11 (biochemical pActivity 5.43) -> PD186615
KIF11 (biochemical pActivity 5.48) -> PD178311
KIF11 (biochemical pActivity 5.5) -> PD180720
KIF11 (biochemical pActivity 5.55) -> PD180442
KIF11 (biochemical pActivity 5.55; cellular pActivity 6.27) -> WAY-217777
KIF11 (biochemical pActivity 5.62) -> PD228559
KIF11 (biochemical pActivity 5.7) -> (S)-ENASTRON
KIF11 (biochemical pActivity 5.7) -> PD186895
KIF11 (biochemical pActivity 5.77; cellular pActivity 6.32) -> WAY-300460
KIF11 (biochemical pActivity 5.78) -> PD182359
KIF11 (biochemical pActivity 5.8) -> PD178190
KIF11 (biochemical pActivity 5.8) -> PD180112
KIF11 (biochemical pActivity 5.82) -> PD178032
KIF11 (biochemical pActivity 5.85) -> PD180722
KIF11 (biochemical pActivity 5.86) -> N-(4'-methyl-4-biphenylyl)urea
KIF11 (biochemical pActivity 6.02) -> PD181048
KIF11 (biochemical pActivity 6.06) -> PD180045
KIF11 (biochemical pActivity 6.14) -> PD181916
KIF11 (biochemical pActivity 6.16) -> PD181914
KIF11 (biochemical pActivity 6.19) -> Eg5 Inhibitor V, trans-24
KIF11 (biochemical pActivity 6.29) -> PD180087
KIF11 (biochemical pActivity 6.31) -> PD132553
KIF11 (biochemical pActivity 6.41) -> PD186608
